Organism: Danio rerio
Source: Alliance of Genome Resources disease annotations
Evidence codes: IEA electronic annotation

Associated genes (2):
- prdm8a (PR/SET domain 8a): implicated via orthology, IEA based on PRDM8 (Hsa)
- prdm8b (PR domain containing 8b): implicated via orthology, IEA based on PRDM8 (Hsa)

Disease: progressive myoclonus epilepsy 10
A progressive myoclonus epilepsy characterized by onset of progressive myoclonus, ataxia, spasticity, dysarthria, and cognitive decline in the first decade of life that has material basis in homozygous or compoud heterozygous mutation in the PRDM8 gene on chromosome 4q21.21.
Identifier: DOID:0111445
Synonyms: early-onset Lafora body disease; EPM10; progressive myoclonic epilepsy 10
Parent terms: is a autosomal recessive disease; is a progressive myoclonus epilepsy
